Organism: Homo sapiens
Source: Harmonizome dataset PID Pathways
Set type: pathway
Association: protein-pathway associations from curated pathways
Measurement: association by literature curation

Genes (63):
AKT1, BCL10, BCL2A1, BLNK, BTK, CAMK2G, CARD11, CD19, CD22, CD72, CD79A, CD79B, CHUK, CSK, CSNK2A1, DAPP1, DOK1, ELK1, ETS1, FCGR2B, FOS, GRB2, HRAS, IBTK, IKBKB,
IKBKG, JUN, LYN, MALT1, MAP2K1, MAP3K1, MAP3K7, MAP4K1, MAPK1, MAPK14, MAPK3, MAPK8, NFATC1, NFKB1, NFKBIA, NFKBIB, PAG1, PDPK1, PIK3CA, PIK3R1, PLCG2, POU2F2, PPP3CA, PPP3CB, PPP3CC,
PTEN, PTPN6, PTPRC, RAC1, RAF1, RASA1, RELA, SH3BP5, SHC1, SOS1, SYK, TRAF6, VAV2

Gene list: BCR signaling pathway
Link: http://public.ndexbio.org/#/network/acbf44e2-618c-11e5-8ac5-06603eb7f303
